Organism: Sus scrofa
Source: Gene Ontology annotations
Aspect: biological process
Evidence codes: IEA electronic annotation

Genes annotated directly (2):
- HOXA1 (homeobox A1): involved in, IEA
- MTHFD1L (methylenetetrahydrofolate dehydrogenase (NADP+ dependent) 1 like): involved in, IEA

GO term: embryonic neurocranium morphogenesis
The process in which the anatomical structures of the neurocranium are generated and organized during the embryonic phase. The neurocranium is the portion of the vertebrate skull surrounding the brain.
Identifier: GO:0048702
Synonyms: embryonic braincase morphogenesis; embryonic chondrocranium morphogenesis
Parent terms: is a embryonic morphogenesis; part of embryonic cranial skeleton morphogenesis
